cation-transporting ATPase complex
Bos taurus, Gene Ontology annotations

Protein complex that carries out the reaction: ATP + H2O + cation(out) = ADP + phosphate + cation(in).

Identifier: GO:0090533
Parent terms: is a ATPase dependent transmembrane transport complex
Child terms with annotated genes: sodium:potassium-exchanging ATPase complex (10); proton-transporting V-type ATPase complex (30); calcium ion-transporting ATPase complex (1)
Aspect: cellular component
Evidence codes: IEA electronic annotation

Genes annotated directly: part of, IEA (5):
- TESC (tescalcin)
- CHP2 (calcineurin like EF-hand protein 2)
- CHP1 (calcineurin like EF-hand protein 1)
- SLC9A3 (solute carrier family 9 member A3)
- SLC9A1 (solute carrier family 9 member A1)

Further genes annotated to more specific terms (41):
- ATP1A1 (ATPase Na+/K+ transporting subunit alpha 1)
- ATP1A2 (ATPase Na+/K+ transporting subunit alpha 2)
- ATP1A3 (ATPase Na+/K+ transporting subunit alpha 3)
- ATP1A4 (ATPase Na+/K+ transporting subunit alpha 4)
- ATP1B1 (ATPase Na+/K+ transporting subunit beta 1)
- ATP1B2 (ATPase Na+/K+ transporting subunit beta 2)
- ATP1B3 (ATPase Na+/K+ transporting subunit beta 3)
- ATP1B4 (ATPase Na+/K+ transporting family member beta 4)
- ATP4B (ATPase H+/K+ transporting subunit beta)
- ATP6AP1 (ATPase H+ transporting accessory protein 1)
- ATP6AP2 (ATPase H+ transporting accessory protein 2)
- ATP6V0A1 (ATPase H+ transporting V0 subunit a1)
- ATP6V0A2 (ATPase H+ transporting V0 subunit a2)
- ATP6V0A4 (ATPase H+ transporting V0 subunit a4)
- ATP6V0B (ATPase H+ transporting V0 subunit b)
- ATP6V0C (ATPase H+ transporting V0 subunit c)
- ATP6V0D1 (ATPase H+ transporting V0 subunit d1)
- ATP6V0D2 (ATPase H+ transporting V0 subunit d2)
- ATP6V0E1 (ATPase H+ transporting V0 subunit e1)
- ATP6V0E2 (ATPase H+ transporting V0 subunit e2)
- ATP6V1A (ATPase H+ transporting V1 subunit A)
- ATP6V1B1 (ATPase H+ transporting V1 subunit B1)
- ATP6V1B2 (ATPase H+ transporting V1 subunit B2)
- ATP6V1C1 (ATPase H+ transporting V1 subunit C1)
- ATP6V1C2 (ATPase H+ transporting V1 subunit C2)
- ATP6V1D (ATPase H+ transporting V1 subunit D)
- ATP6V1E1 (ATPase H+ transporting V1 subunit E1)
- ATP6V1E2 (ATPase H+ transporting V1 subunit E2)
- ATP6V1F (ATPase H+ transporting V1 subunit F)
- ATP6V1G1 (ATPase H+ transporting V1 subunit G1)
- ATP6V1G2 (ATPase H+ transporting V1 subunit G2)
- ATP6V1G3 (ATPase H+ transporting V1 subunit G3)
- ATP6V1H (ATPase H+ transporting V1 subunit H)
- FXYD1 (FXYD domain containing ion transport regulator 1)
- G3MZB6
- LOC101905465 (V-type proton ATPase subunit e 1-like)
- PLN (phospholamban)
- RNASEK (ribonuclease K)
- SPAAR (small regulatory polypeptide of amino acid response)
- TCIRG1 (T cell immune regulator 1, ATPase H+ transporting V0 subunit a3)
- VMA22 (vacuolar ATPase assembly factor VMA22)
